syndromic X-linked intellectual disability Turner type
Mus musculus, Alliance of Genome Resources disease annotations

A syndromic X-linked intellectual disability characterized by moderate to severe intellectual deficit in boys and moderate intellectual deficit in girls, macrocephaly, and holoprosencephaly present in some cases that has material basis in mutation in the HUWE1 gene on chromosome Xp11.22.

Identifier: DOID:0060811
Synonyms: Brooks-Wisniewski-Brown syndrome; HUWE1-related condition; JMS; Juberg-Marsidi mental retardation syndrome; Juberg-Marsidi syndrome; mental retardation and macrocephaly syndrome
Parent terms: is a syndromic X-linked intellectual disability; is a X-linked recessive disease; is a syndrome; is a Facies; is a Macrocephaly; is a Growth Disorders; is a Muscle Spasticity
Evidence codes: IEA electronic annotation

Associated genes (1):
- Huwe1 (HECT, UBA and WWE domain containing 1): implicated via orthology, IEA based on HUWE1 (Hsa)
